Organism: Homo sapiens
Source: Harmonizome dataset DepMap CRISPR Gene Dependency
Set type: cell line
Association: gene-cell line associations by sensitivity of cell line to gene knockdown
Measurement: relative cell proliferation

Genes (254):
KCNE2 OXCT2 NT5C1A CLIC6 ZBTB8B ZNF362 PTGFR C10orf53 TBCCD1 CYP1A2 FNDC5 COL8A2 BHLHE40 PRSS27 UGT2B7 CIMAP1C FAM151A NKAIN1 SLC22A12 DLEU7 CCL16 ZNF674 SAXO4 VSX2 CD248
MET S100A8 CCNI2 POTEC CYP11B1 NHEJ1 KLF17 KNCN NPR1 CLCNKB LZTS2 WNT3 ATP6V0A2 OR10Q1 OR4D10 PSEN1 CCL23 KPNA6 KLHL3 PHOSPHO1 CDH6 CABS1 BPIFB3 GAB1 SPP2
CYP4A22 CFAP144 CD80 IFNL2 STARD5 ADGRB2 KIAA0319L GC IGSF1 GJA4 SEC23IP PIK3CB IL1RN GAL3ST3 RAB42 TMEM119 SFTPA2 ATF6 CPD RAB1A CHRM1 CLDN4 DLGAP3 GDF2 RXFP3
NUP210L ANK2 OR2A14 RHNO1 YIPF5 PAX8 ZNF573 ATP2C1 APEX2 SLC22A8 ENTPD5 TMEM72 IL17RE NMBR SEC23B GUCA2A POTEH HIVEP3 PLCL1 TP53I11 UFSP2 HLA-DPB1 NCR3 CSK PODN
ACTN1 SIGLEC5 ZBTB8A CAMKV EML3 TENT4A DPP3 FERMT3 DCDC2B BSND BPIFA1 GOLT1A EGFL8 GSTA3 GRAMD4 OR4M1 PGCKA1 OR6A2 TMEM270 TMPRSS9 HTR3D METAP1D ELN FABP3 PRR23B
CIP2A PRRC2C SPATC1 RASA4B GNL1 IL22 GNLY CHST1 S100PBP ASRGL1 SKOR1 CORO2A LRRC20 GAST ODR4 SEMA6C IMPDH1 PRB2 SELL SCGB1D1 GLIS1 HNF1B PDZD2 PCARE WNT10A
C2CD4D OR13A1 GOLGA6D NAV1 CREB3L1 USP54 CLPS RIOK3 C1orf210 ADRB3 USP42 RBP3 TCF24 TOB2 ACSM2A ZNF34 DCAF4L1 SPARCL1 IER3IP1 PCDHGA6 PLXNB2 CYP11A1 CCL24 SAMD3 CYP27C1
CYP2C8 IFI27 PTPN20 BNIP5 CLVS2 NCF4 NR1H3 EFNA5 CDK18 ACSM6 DTX2 TFR2 KDM4A RAB32 GH2 HOXD13 OR6Y1 ANO1 OR10K2 PRSS22 TTC22 SCGB2A2 IL37 DMRTA2 WDFY3
USP21 LRRC10B GCAT TIGIT TMEM125 HOXD12 SLC22A25 HTR3E HLA-DOA FLRT1 RNF13 LPP CNTN2 CASKIN1 S100A11 RASL10B TRIO KIF2C AOC3 DDRGK1 CFAP65 ZNF169 SLC25A44 SPDYE4 DNAJC5G
CHIT1 C1QC BEND5 ANKRD44 TBPL1 COL8A1 AGO4 SLC13A2 HTN3 FTMT MMP21 SCGB2A1 LTA PRDX1 CIMIP7 TBX21 VRTN PIMREG ST6GAL1 DIRAS3 RHOJ PSENEN TSSK3 NEMF SUSD1
SLC25A45 DUSP26 CTAGE9 ZMYND12

Gene set: SLR26
cell line derived from kidney (Cancer Cell Line Encyclopedia)
Link: https://depmap.org/portal/cell_line/ACH-000600
